Organism: Homo sapiens
Source: Rat Genome Database disease ontology annotations
Evidence codes: IAGP association of genotype and phenotype

Genes annotated directly (1):
- ANGPT2 (angiopoietin 2): IAGP from OMIM

Disease: Lymphatic Malformation 10
An autosomal dominant disorder characterized by onset of lymphedema within the first year of life, primarily involving the lower extremities although it also may appear in the neck, upper extremities, and scrotum or labia majora. Caused by heterozygous mutation in the ANGPT2 gene on chromosome 8p23. (OMIM)
Identifier: DOID:9000037
Synonyms: LMPHM10
Parent terms: is a hereditary lymphedema
